Disease: central retinal vein occlusion
Species: Drosophila melanogaster
Database: Alliance of Genome Resources disease annotations
Description: An obstruction occurring within the central retinal vein, which is the sole venous drainage source of the retina.
Identifier: DOID:2450
Synonyms: central retinal vein thrombosis; CRVO; CRVT
Parent terms: is a retinal vein occlusion
Evidence codes: IEA electronic annotation

Associated genes (15):
- Spn55B (Serpin 55B): marker via orthology, IEA based on Serpinf1 (Rno)
- Spn28B (Serpin 28B): marker via orthology, IEA based on Serpinf1 (Rno)
- Spn42Dd (Serpin 42Dd): marker via orthology, IEA based on Serpinf1 (Rno)
- Spn88Ea (Serpin 88Ea): marker via orthology, IEA based on Serpinf1 (Rno)
- Spn42Dc (Serpin 42Dc): marker via orthology, IEA based on Serpinf1 (Rno)
- Spn38F (Serpin 38F): marker via orthology, IEA based on Serpinf1 (Rno)
- Spn43Aa (Serpin 43Aa): marker via orthology, IEA based on Serpinf1 (Rno)
- Spn27A (Serpin 27A): marker via orthology, IEA based on Serpinf1 (Rno)
- Spn28F (Serpin 28F): marker via orthology, IEA based on Serpinf1 (Rno)
- Spn53F (Serpin 53F): marker via orthology, IEA based on Serpinf1 (Rno)
- Spn88Eb (Serpin 88Eb): marker via orthology, IEA based on Serpinf1 (Rno)
- Spn31A (Serpin 31A): marker via orthology, IEA based on Serpinf1 (Rno)
- Spn28Da (Serpin 28Da): marker via orthology, IEA based on Serpinf1 (Rno)
- nec (necrotic): marker via orthology, IEA based on Serpinf1 (Rno)
- Spn47C (Serpin 47C): marker via orthology, IEA based on Serpinf1 (Rno)
